# host-mediated perturbation of viral RNA genome replication

Organism: Mus musculus
Source: Gene Ontology annotations
Aspect: biological process
Evidence codes: IDA direct assay; IEA electronic annotation; ISO sequence orthology

A process in which a host organism alters or subverts viral RNA genome replication.

Genes annotated directly (6):
- Ddx56 (DEAD box helicase 56): acts upstream of negative effect, ISO
- Fbxl2 (F-box and leucine-rich repeat protein 2): involved in, IEA; ISO
- Fmr1 (fragile X messenger ribonucleoprotein 1): involved in, ISO
- Phb1 (prohibitin 1): involved in, IDA PMID:29324904
- Tmem41b (transmembrane protein 41B): involved in, IEA; ISO
- Vapb (vesicle-associated membrane protein, associated protein B and C): involved in, ISO

Identifier: GO:0044830
Synonyms: modulation by host of viral RNA genome replication; regulation by host of viral RNA genome replication
Parent terms: is a host-mediated perturbation of viral process
Regulates: regulates viral RNA genome replication
